GO term: nucleoside phosphotransferase activity
Species: Rattus norvegicus
Database: Gene Ontology annotations
Description: Catalysis of the reaction: a nucleotide + a 2'-deoxynucleoside = a nucleoside + a 2'-deoxynucleoside 5'-monophosphate.
Identifier: GO:0050146
Parent terms: is a phosphotransferase activity, alcohol group as acceptor; is a nucleobase-containing compound kinase activity
Aspect: molecular function
Evidence codes: IBA biological aspect of ancestor; IEA electronic annotation; ISO sequence orthology; ISS sequence or structural similarity

Genes annotated directly (1):
- Nt5c2 (5'-nucleotidase, cytosolic II): enables, IEA; ISS (has input adenosine 5'-monophosphate(2-); has input inosine); ISS (has input 2'-deoxyguanosine 5'-monophosphate(2-); has input inosine); ISS (has input uridine 5'-monophosphate(2-); has input inosine); 7 more
